negative regulation of matrix metallopeptidase secretion
Canis lupus familiaris, Gene Ontology annotations

Any process that stops, prevents or reduces the frequency, rate or extent of matrix metallopeptidase secretion.

Identifier: GO:1904465
Synonyms: down regulation of matrix metallopeptidase secretion; down regulation of MMP secretion; down-regulation of matrix metallopeptidase secretion; down-regulation of MMP secretion; downregulation of matrix metallopeptidase secretion; downregulation of MMP secretion
Parent terms: is a negative regulation of protein secretion; is a regulation of matrix metallopeptidase secretion
Regulates: negatively regulates matrix metallopeptidase secretion
Aspect: biological process
Evidence codes: IEA electronic annotation

Genes annotated directly (1):
- CD200 (CD200 molecule): involved in, IEA
